# radial glia-guided pyramidal neuron migration

Organism: Mus musculus
Source: Gene Ontology annotations
Aspect: biological process
Evidence codes: IMP mutant phenotype

The radial migration of a pyramidal neuron along radial glial cells.

Genes annotated directly (1):
- Mest (mesoderm specific transcript): involved in, IMP PMID:28501506

Further genes annotated to more specific terms (5):
- Adat2 (adenosine deaminase, tRNA-specific 2)
- Adat3 (adenosine deaminase, tRNA-specific 3)
- Disc1 (disrupted in schizophrenia 1)
- Foxg1 (forkhead box G1)
- Zmiz1 (zinc finger, MIZ-type containing 1)

Identifier: GO:0140650
Synonyms: radial glia-dependent neuronal migration
Parent terms: is a neuron migration
Child terms with annotated genes: pyramidal neuron migration to cerebral cortex (5)
